regulation of neuronal synaptic plasticity (GO:0048168)
Drosophila melanogaster, FlyEnrichr library GO Biological Process 2018

Set type: genes annotated to a Gene Ontology biological process

Genes (12):
- Arc1 (Activity-regulated cytoskeleton associated protein 1)
- comt (comatose)
- Dys (Dystrophin)
- Mctp (Multiple C2 domain and transmembrane region protein)
- NT1 (Neurotrophin 1)
- Pi3K92E (Phosphatidylinositol 3-kinase 92E)
- Rab3 (Rab3)
- Rab3GAP1 (RAB3 GTPase activating protein subunit 1)
- Sap47 (Synapse-associated protein 47kD)
- shi (shibire)
- Snap25 (Synaptosomal-associated protein 25kDa)
- spz5 (spatzle 5)
